GOBP_CELL_KILLING
Mus musculus, MSigDB 2026.2.Mm, GO biological process

cell killing

Exact source: GO:0001906

Members (270):
Ager, AI182371, Ap1g1, Arg1, Arl8b, Arrb2, Atn1, Azgp1, B2m, Bad, Bcl2l11, Bid, C1ra, C1rb, C1s1, C1s2, C2, C3, C6, C7, C8a, C8b, C8g, C9, Cadm1,
Ccl1, Ccl17, Ccl19, Ccl2, Ccl20, Ccl21a, Ccl21b, Ccl22, Ccl25, Ccl27a, Ccl28, Ccl8, Ccr5, Cd160, Cd1d1, Cd2, Cd226, Cd55, Cd59a, Cd59b, Cd5l, Ceacam1, Cebpg, Cfb, Cfh,
Clec12b, Clec2d, Clu, Coro1a, Cr1l, Crk, Crtam, Cst11, Ctsc, Ctsg, Ctsh, Cx3cr1, Cxcl1, Cxcl10, Cxcl12, Cxcl13, Cxcl14, Cxcl5, Cxcl9, Cyrib, Dao, Defa17, Defa2, Defa23, Defa24,
Defa25, Defa26, Defa27, Defa28, Defa3, Defa30, Defa31, Defa34, Defa40, Defa5, Defb20, Defb21, Defb30, Defb36, Dnase1, Dnase1l3, Ebag9, Elane, Emp2, F2, F2rl1, Fadd, Fcgr1, Fcgr2b, Fcgr3,
Fcgr4, Gapdh, Gbp2, Gbp2b, Gbp3, Gbp5, Gbp7, Gfer, Gfus, Gimap3, Gimap5, Gm17416, Grb2, Gzmb, Gzmc, Gzmk, Gzmm, H2-D1, H2-K1, H2-M1, H2-M10.1, H2-M11, H2-M2, H2-M3, H2-M9,
H2-Q10, H2-Q6, H2-Q7, H2-T23, H2-T24, H2-T3, H2bc21, H60b, H60c, Hamp, Hamp2, Havcr2, Hc, Hcst, Hmgn2, Hprt1, Hsp90ab1, Hspa8, Igf2, Ighe, Ighg1, Igtp, Il12a, Il12b, Il13,
Il18, Il18rap, Il21, Il23a, Il4, Il7r, Inpp5d, Irgm2, Itgam, Kctd9, Kif5b, Klrb1, Klrb1a, Klrb1b, Klrb1c, Klrb1f, Klrc1, Klrc2, Klrc3, Klrd1, Klre1, Klri1, Klri2, Klrk1, Kng1,
Kng2, Lag3, Lamp1, Lep, Lgals3, Lgals9, Ltf, Lyst, Lyz1, Lyz2, Lyz3, Masp1, Masp2, Mbl2, Mpo, Mr1, Muc4, Myd88, Ncf1, Nckap1l, Nectin2, Nectin4, Nfkbiz, Nkg7, Nlrp6,
Nppb, Nts, Oga, P2rx7, Pcyox1l, Pglyrp1, Pglyrp3, Pglyrp4, Pik3c3, Pik3cb, Pik3r1, Pik3r6, Pim1, Plekhm2, Pnp, Pomc, Ppbp, Ppp3cb, Prdx1, Prf1, Ptpn6, Ptprc, Pvr, Rab27a, Raet1d,
Raet1e, Rasgrp1, Ripk3, Rnf19b, Romo1, Rpl30, Rps19, Scnn1b, Sell, Serpinb9, Serpinb9b, Serpinb9c, Serpinb9d, Serpinb9e, Serpinb9f, Serpinb9g, Serpinb9h, Sfn, Sh2d1a, Sh2d1b1, Sh2d1b2, Slamf6, Slc22a13, Snap23, Spi1,
Stap1, Stat5a, Stat5b, Stx11, Stx7, Stxbp2, Tac1, Tap1, Tap2, Tgfb1, Tigit, Trem1, Trem3, Tusc2, Tyrobp, Ulbp1, Unc13d, Vamp8, Vav1, Xcl1
